cytotoxic T cell differentiation
Canis lupus familiaris, Gene Ontology annotations

The process in which a relatively unspecialized T cell acquires specialized features of a cytotoxic T cell.

Identifier: GO:0045065
Synonyms: cytotoxic T lymphocyte selection; cytotoxic T-cell selection; cytotoxic T-lymphocyte selection
Parent terms: is a T cell differentiation
Aspect: biological process
Evidence codes: IEA electronic annotation

Genes annotated directly (1):
- CD8A (CD8 subunit alpha): involved in, IEA
